Organism: Homo sapiens
Source: ChEA3 tissue library, endocrine glands
Content: genes co-expressed with the factor in samples of this tissue

Co-expressed genes (300):
ZNF789, PEX13, SPDYE16, ZNF136, XRCC2, HRK, ZNF451, MKLN1, HELLS, BAG4, ZNF844, ZBTB11, SEPTIN7P6, ATAD5, PDE12, NPAT, CNTRL, CFHR3, AKAP9, MAGEA12, ZNF887P, HDGFL1, CSAG1, DNAJC2, CTD-2561J22.2,
OSTCP8, SOCS4, NCR3LG1, ZNF433, REV3L, GCNT2, GPNMB, SNX6P1, RP11-1070B7.2, SPDYE5, FRAT2, HACD2, THAP12P3, MAGEC2, AC004980.10, GS1-124K5.12, SRPK2, CCNE1, RBL1, RBBP5, AC073091.2, MAGEA2B, FAM111B, ZNF441, MCM7,
ZNF680P1, VCX3A, MTND4P32, GPR3, RP4-814D15.1, ZBTB34, IFRD1, ZNF44, KRT18P54, RALGAPA1P1, BRI3, RP11-30H9.1, TET1P1, PAGE2, PPM1AP1, SUCLA2P2, ZNF625-ZNF20, TAF9, MAGEA1, RP11-959I15.1, CDC25A, STRIP2, AMD1, DNTTIP2, CHD1,
EZH2, RP11-272L13.4, LTN1, MAGEA2, RRAGD, AC004980.7, FANCA, SHOX2, ZNF627, RP11-753G20.2, ARHGAP5, TNFAIP6, RLF, RAB8B, ZNF625, NUP58, RP11-335E8.1, VIM2P, HOXA1, TGM6, NEU1, ZNF367, RBM24, RASAL2, TMEM38A,
ODC1, CTDSPL2, XRCC3, RP11-384B12.2, ZNF799, INSYN2A, TAS2R46, USP37, ZNF317, RP11-330M2.4, CXADR, GARRE1, ZNF442, MYH13, WDR49, LIN54, MTND5P26, GAPVD1, SLC19A2, CSAG4, PNP, GLULP6, CTD-2540L5.9, AC002429.5, PAXBP1,
ADCY8, CTD-2666L21.2, PTGS2, AC021876.4, ZNF530, VAPA, ATP6V1D, SPACDR, VN1R82P, VDAC1P12, ADAM20, RPL21P121, DYRK3, GCNT1P2, AHR, RP11-1070B7.3, VCX3B, TMEM38B, CCDC83, RP11-39C10.1, TYW1B, H4C3, ZNF695, RP3-407E4.4, IL23R,
RP11-507K12.1, AC003006.7, HMGB1P14, ZNF394, C4orf46, RP11-767N6.2, NAMPTP1, ZNF35, GNL2, ZNF101, CTC-429C10.7, RP3-406C18.2, ZSCAN22, OR2L1P, ZKSCAN8, METTL2B, OR2W6P, TOPORS, HSF2, MAGEA3, CTB-152G17.5, MAGEA10, CTBP2P8, RAD17P2, ATAD2,
RCOR1, RPL23AP30, BAIAP2L1, LAMP2, ARL5B, NBPF26, SCML1, STAG3L2, ZNF878, RP11-225N10.3, PPP1R15A, KLHL26, RP13-228J13.6, MCM10, HMGB1P13, KRTAP19-1, CTD-3018O17.6, LCORL, YWHAG, RPL3P10, TAS2R19, RP11-259G18.2, ZNF841, ARRDC3, SAR1A,
VGF, USP36, AC073063.10, RNF138, RPP30, DTL, ZNF431, CYCS, HEPACAM2, MTATP6P19, KLHL11, KBTBD8, GLA, HMOX1, DGKE, SLC6A8, MAGEA9B, RP11-272L13.2, ZNF738, HBP1, PSEN1, DPY19L2P3, WNT16, ZNF620, EIF5A2,
ZNF551, AC017081.1, AC017081.3, ZCCHC8, ZNF730, HES4, SDCBP, TUBGCP4, RP11-235P11.1, FANCB, KLHL15, CBL, MTCYBP32, RBM15, C8orf34, CTD-3006G17.2, ORC1, MRPS30, ISL2, UBA52, NUFIP2, NDUFB8P1, OR2W2P, CTD-2114J12.1, EGFL6,
CD70, NOTCH2NLA, AC024592.12, PHB1P12, VMA21, CD300C, BUD31, PAQR3, PIN4P1, CLDN15, AC002075.3, RPA2P1, BRAF, DSCR4, MDFIC, RHOQP1, ZNF468, CASP2, RP11-403B2.10, WDR47, AC018463.4, CDK2, PRL, CACTIN, RPL7AP65,
HAUS2, CLIC2, ZNF714, PTCD3, RP11-1012A1.7, C9orf153, ACER3, MARK2P8, HIF1A, MAGEA5P, SDHAP3, MRPL50P4, DUTP2, LBP, E2F3, L2HGDH, KCNMB3, GUCY2F, CELF1, SMG1P3, AL022344.2, RP11-109N23.5, AC009541.1, NUP153, ZNF14

Transcription factor: ZNF430 (zinc finger protein 430)
